autosomal dominant progressive external ophthalmoplegia with mitochondrial DNA deletions 6
Homo sapiens, Rat Genome Database disease ontology annotations

A chronic progressive external ophthalmoplegia characterized by muscle weakness, mainly affecting the lower limbs, external ophthalmoplegia, exercise intolerance and mtDNA deletions that has material basis in heterozygous mutation in the DNA2 gene on chromosome 10q21.3.

Identifier: DOID:0111519
Synonyms: DNA2-related mitochondrial DNA deletion syndrome; mitochondrial DNA deletion syndrome with limb-girdle weakness; mitochondrial DNA deletion syndrome with progressive myopathy; mtDNA deletion syndrome with limb-girdle weakness; mtDNA deletion syndrome with progressive myopathy; PEOA6
Parent terms: is a autosomal dominant disease; is a chronic progressive external ophthalmoplegia
Evidence codes: IAGP association of genotype and phenotype

Genes annotated directly (1):
- DNA2 (DNA replication helicase/nuclease 2): IAGP from ClinVar; IAGP from OMIM; IAGP from ClinVar PMID:23352259; 2 more
